Compound: Kinome_1318
Species: Homo sapiens
Database: DSigDB
Evidence: kinase inhibitor profiling, Roche panel

Targets (5):
- CDK5 (cyclin dependent kinase 5): Ki 12.5893 nM
- PRKD3 (protein kinase D3): Ki 3.98107 nM
- GSK3B (glycogen synthase kinase 3 beta): Ki 12.5893 nM
- PRKD2 (protein kinase D2): Ki 12.5893 nM
- CLK2 (CDC like kinase 2): Ki 5.01187 nM
